regulation of transcription regulatory region DNA binding (GO:2000677)
Drosophila melanogaster, FlyEnrichr library GO Biological Process GeneRIF

Set type: genes linked to the term through PubMed papers that mention both

Genes (11):
aop, Clamp, ey, hth, Lim3, M1BP, nej, Pc, Trf2, trx, Ubx
